Organism: Homo sapiens
Source: miEAA, miRWalk GO mature

microRNAs (112):
hsa-miR-181c-5p hsa-miR-93-5p hsa-miR-766-3p hsa-miR-335-5p hsa-miR-145-5p hsa-miR-138-5p hsa-miR-615-3p hsa-miR-454-3p hsa-miR-130b-3p hsa-miR-324-5p hsa-miR-221-3p hsa-miR-23a-3p hsa-miR-92a-3p hsa-miR-500a-5p hsa-miR-128-3p hsa-miR-9-5p hsa-miR-375-3p hsa-miR-378a-3p hsa-miR-101-3p hsa-miR-222-3p hsa-miR-361-5p hsa-miR-212-3p hsa-miR-106b-5p hsa-miR-26b-5p hsa-miR-130a-3p
hsa-miR-1180-3p hsa-let-7a-5p hsa-miR-744-5p hsa-miR-186-5p hsa-miR-132-3p hsa-miR-24-3p hsa-miR-215-5p hsa-miR-1-3p hsa-miR-675-5p hsa-miR-320a-3p hsa-miR-99a-5p hsa-miR-30c-5p hsa-miR-877-3p hsa-miR-31-5p hsa-miR-199a-5p hsa-miR-98-5p hsa-miR-26a-5p hsa-miR-106a-5p hsa-miR-214-3p hsa-miR-765 hsa-miR-100-5p hsa-miR-21-5p hsa-miR-19a-3p hsa-miR-122-5p hsa-miR-449a
hsa-miR-34c-5p hsa-miR-181a-5p hsa-miR-34a-5p hsa-miR-296-3p hsa-miR-93-3p hsa-miR-17-5p hsa-miR-193b-3p hsa-miR-25-3p hsa-miR-197-3p hsa-let-7e-5p hsa-miR-484 hsa-miR-140-5p hsa-miR-141-3p hsa-miR-20b-5p hsa-miR-148b-3p hsa-miR-22-3p hsa-miR-33a-5p hsa-miR-124-3p hsa-miR-20a-5p hsa-miR-378a-5p hsa-miR-15a-5p hsa-miR-941 hsa-miR-196a-5p hsa-miR-206 hsa-let-7c-5p
hsa-miR-365a-3p hsa-miR-29b-3p hsa-miR-877-5p hsa-miR-18a-3p hsa-miR-183-5p hsa-let-7d-5p hsa-miR-125b-5p hsa-miR-149-5p hsa-miR-7-5p hsa-miR-137-3p hsa-miR-629-5p hsa-miR-148a-3p hsa-miR-217-5p hsa-miR-23b-3p hsa-let-7b-5p hsa-miR-155-5p hsa-miR-96-5p hsa-miR-34b-5p hsa-miR-652-3p hsa-miR-92b-3p hsa-miR-15b-5p hsa-miR-216a-5p hsa-miR-19b-3p hsa-miR-449b-5p hsa-miR-181b-5p
hsa-miR-10a-5p hsa-miR-18a-5p hsa-mir-31 hsa-miR-302c-3p hsa-miR-520h hsa-miR-16-5p hsa-miR-18b-5p hsa-miR-331-3p hsa-miR-200c-3p hsa-miR-103a-3p hsa-miR-192-5p hsa-miR-210-3p

microRNA set: GO0043433 negative regulation of sequence specific dna binding transcription factor activity
